Organism: Rattus norvegicus
Source: Gene Ontology annotations
Aspect: biological process
Evidence codes: IDA direct assay; IMP mutant phenotype

Genes annotated directly (9):
- Il1rn (interleukin 1 receptor antagonist): involved in, IMP PMID:12667655
- Adora1 (adenosine A1 receptor): involved in, IDA PMID:16481441
- Prkg1 (protein kinase cGMP-dependent 1): involved in, IMP PMID:10081919
- Npy5r (neuropeptide Y receptor Y5): involved in, IMP PMID:12623227
- Il1b (interleukin 1 beta): involved in, IMP PMID:12667655
- Grm7 (glutamate metabotropic receptor 7): involved in, IDA PMID:11825890; IDA PMID:12692128
- Trh (thyrotropin releasing hormone): involved in, IDA PMID:16055093
- Htr6 (5-hydroxytryptamine receptor 6): involved in, IMP PMID:16987217
- Hrh3 (histamine receptor H3): involved in, IMP PMID:17027043

GO term: negative regulation of glutamate secretion
Any process that stops, prevents, or reduces the frequency, rate or extent of the controlled release of glutamate.
Identifier: GO:0014050
Synonyms: down regulation of glutamate secretion; down-regulation of glutamate secretion; downregulation of glutamate secretion
Parent terms: is a regulation of glutamate secretion; is a negative regulation of organic acid transport; is a negative regulation of amino acid transport; is a negative regulation of secretion by cell
Regulates: negatively regulates glutamate secretion
